Relations of Homo sapiens NRBF2 in MSigDB transcription factor motif sets, through Pathway Commons

NRBF2 has its expression controlled by FOXO4; GABPA; GABPB2; HIF1A; REPIN1.